# protein localization to lysosome (GO:0061462)

Organism: Mus musculus
Source: miEAA, GO Annotations indirect mature

microRNAs (25):
mmu-let-7b-5p, mmu-miR-124-3p, mmu-miR-129-1-3p, mmu-miR-129-2-3p, mmu-miR-149-5p, mmu-miR-15a-5p, mmu-miR-17-5p, mmu-miR-181a-5p, mmu-miR-182-3p, mmu-miR-185-5p, mmu-miR-1896, mmu-miR-1943-5p, mmu-miR-1983, mmu-miR-26a-5p, mmu-miR-301b-3p, mmu-miR-3087-3p, mmu-miR-324-3p, mmu-miR-3470b, mmu-miR-3473a, mmu-miR-412-3p, mmu-miR-541-5p, mmu-miR-741-3p, mmu-miR-758-3p, mmu-miR-882, mmu-miR-9-5p
